# imlifidase

Organism: Homo sapiens
Source: DrugCentral

Targets (4):
- IGHG1 (immunoglobulin heavy constant gamma 1 (G1m marker)): inhibitor; mechanism of action; antibody
- IGHG2 (immunoglobulin heavy constant gamma 2 (G2m marker)): inhibitor; mechanism of action; antibody
- IGHG3 (immunoglobulin heavy constant gamma 3 (G3m marker)): inhibitor; mechanism of action; antibody
- IGHG4 (immunoglobulin heavy constant gamma 4 (G4m marker)): inhibitor; mechanism of action; antibody
